Transcription factor: MEOX2 (mesenchyme homeobox 2)
Species: Homo sapiens
Database: ChEA3 tissue library, skin
Content: genes co-expressed with the factor in samples of this tissue

Co-expressed genes (299):
RP13-492C18.2, OR8G3, TPTE, PES1P1, RP11-299H22.3, ANKRD30A, MED15P1, CTD-2269E23.3, BAGE2, CENPIP1, MED15P7, OR8G2P, MYH13, SOX5, EIF3FP1, NBPF5P, OR8D2, OR10D3, AC009310.1, OR8D1, OR51I2, RP11-702C7.1, CCDC144NL, RP11-536C10.10, OR8B8,
OR8B10P, SUCLA2P2, POTEG, AKAP8P1, RP11-335E8.1, AC000374.1, OGT, OR8B4, RP11-42L13.3, OR8B2, POTEI, AC104389.31, OR51Q1, RP11-601H16.1, OR8B6P, OR52D1, CREBZF, SYTL5, POTEE, PCDHA3, OR51B6, NF1P6, TUFMP1, SPATA31C2, OR51J1,
OR8X1P, PCDHA8, GS1-600G8.4, OR51I1, MYH4, OR8G1, OR51B8P, RP11-275A14.1, EPHA3, OR51M1, RP11-467M13.3, NFYAP1, ATXN3L, MYSM1, RYR2, AC073091.2, AP000769.1, FOXR2, MYH1, CTD-2269E23.2, RPL32P14, SLC5A3, OR8A2P, OR8B9P, PMPCAP1,
OR51B2, SRSF1P1, RP11-345K9.3, PHF2P2, OR8C1P, GOLGA2P11, COL19A1, MS4A13, WI2-88277B6.1, PPFIBP1, ANKRD18A, GRAMD4P2, SALL4P1, OR51B3P, AGMO, NF1P8, RP11-419C19.3, PCDHA7, AACSP1, RP11-378I6.3, ZFPM2, SLITRK5, GTF2IP13, DUXAP9, TMPRSS5,
ADAM22, RP11-419C19.1, AC136616.1, BX004987.1, DNM3, RP11-378I6.2, LA16C-3G11.7, TMTC2, RP11-536C10.26, PCDHA2, ZNF800, FAR2P1, OR51A10P, MORC4, BIRC6, TBX10, LUC7L3, RP11-498E11.2, KHDC4, GAMTP2, SUCLG2P4, ALK, ACP6, CCDC144BP, OR8Q1P,
CCDC14, ACTBL2, OR51B5, FAR2P4, TFAP2B, RBM39, RP11-262H14.5, SPICE1, RPP40P1, OR8B1P, VENTXP3, AL356585.1, AL356585.2, OR3D1P, MMP16, E2F6P3, DNM1, CLIP4, RP11-124L9.2, TUBB8P1, SLC6A10P, RP11-697E23.1, DPY19L3, TBC1D4, MZF1,
RP13-146A14.1, GRM8, GRIA2, SLC25A24P1, RAC1P9, ZFC3H1, MTAP, WDR27, CTD-2134P3.2, AC104057.1, DPPA3P3, PCDHA10, OR51AB1P, OR8G5, RP11-848G14.5, CHRM3, FNBP4, POTEH, DOCK4, SLC26A2, SHROOM4, SORCS1, SMG1P5, FAR2P2, RP11-667F9.1,
OR8B3, GOLGA8A, RBM12B, RP11-454P7.3, AC104073.1, HGF, FP325317.1, RP11-236F9.2, ZNF780B, OR6L2P, TRPM3, PDE3A, RP11-381O7.3, RP4-789D17.4, BMS1P22, BX072566.1, OR51K1P, OR13G1, AC002075.3, FAM241A, BTAF1, PHB2, ABCC6P1, EYA4, AL050303.11,
VN1R53P, RGPD2, RP11-167P23.4, INTS4P2, PCDHA6, SFT2D2, RP11-574E24.3, DCAF16, RP11-1023L17.2, AC000362.1, RP11-419L9.1, RP11-1415C14.3, RP11-746P2.3, DYNC2H1, HERC2P2, USP24P1, POTEB, SLC24A3, RP11-460N11.2, MOCOS, CLPSL1, BICD1, DCAF8, AL589743.1, DMRTA1,
UHRF2, IRS2, BOD1L1, AC087499.5, AQP7, ZSWIM6, INTS4P1, COL9A3, SNX18P12, AP000705.6, INTS4, CYCSP6, MOSMO, TXNL1P1, WWTR1, KRT8P4, POLR2J2, ITPRID2, CYCSP41, RP11-373A6.1, USP34, DDX17, NTN3, SREK1, MDM4,
SLC25A24P2, NAA11, AQP7P1, RP11-366M4.14, NAIP, NBPF4, RP11-15J10.8, SLC16A6P1, H2AP, PHACTR2P1, NF1P7, THADA, CHD6, MELTF, BNIP3P4, ERBB3, PCDHA5, SAGE1, CCDC102B, KMT2C, ANKH, HOXB3, KCNV2, ZNF608, FTO,
CTB-118P15.3, UGGT2, RP11-347H15.5, KYNU, RP11-746P2.6, RP11-401G5.1, RP11-344E13.1, NSUN5P1, SNX18P3, AHSA2P, AL121578.5, TNRC6A, RPL32P3, ZNF355P, VPS13C, CH17-38B12.4, ITGB3, POU2F1, AC012512.1, RP11-328P23.2, NF1, NBEA, STX16, RP11-42L13.2
